Organism: Mus musculus
Source: miEAA, miRPathDB GO Biological process mature

microRNAs (2):
mmu-miR-2861, mmu-miR-16-5p

microRNA set: cell projection assembly
